Relations of Homo sapiens FBXL17 in curated interaction databases, through Pathway Commons

FBXL17 interacts with ABTB1 (IntAct) [PMID 30190310]; ACSBG2 (BioGRID) [PMID 31560077]; AK9 (BioGRID) [PMID 31560077]; ARIH1 (BioGRID) [PMID 27565346]; BACH1 (IntAct/BioGRID) [PMID 24035498, 27234298, 28514442, 30190310, 31257023, 33961781]; C21orf91 (BioGRID) [PMID 31560077]; CAND1 (IntAct) [PMID 30190310]; CCSER1 (BioGRID) [PMID 31560077]; CFAP58 (BioGRID) [PMID 31560077]; CLPX (BioGRID) [PMID 31560077]; COG2 (BioGRID) [PMID 31560077]; CSNK2B (BioGRID) [PMID 31560077]; CUL1 (IntAct/BioGRID) [PMID 21145461, 24035498, 27234298, 29103612, 30190310, 31560077]; CUL3 (IntAct/BioGRID) [PMID 21145461, 30190310, 35563538]; DCAF11 (BioGRID) [PMID 33961781]; DHX32 (BioGRID) [PMID 33961781]; DVL2 (BioGRID) [PMID 27234298]; ENC1 (IntAct/BioGRID) [PMID 30190310]; ETFA (BioGRID) [PMID 31560077]; FILIP1L (BioGRID) [PMID 31560077]; GLI1 (BioGRID) [PMID 27234298]; HADH (BioGRID) [PMID 31560077]; HNRNPL (BioGRID) [PMID 28611215]; IDO1 (BioGRID) [PMID 31560077]; IFT46 (BioGRID) [PMID 31560077].
FBXL17 interacts with IPP (IntAct) [PMID 30190310]; KBTBD4 (IntAct) [PMID 30190310]; KBTBD6 (IntAct/BioGRID) [PMID 30190310]; KBTBD7 (IntAct/BioGRID) [PMID 28514442, 30190310, 33961781]; KBTBD8 (IntAct/BioGRID) [PMID 30190310]; KEAP1 (IntAct/BioGRID) [PMID 30190310, 32814905]; KIAA1671 (BioGRID) [PMID 27234298]; KLHL10 (IntAct/BioGRID) [PMID 28514442, 33961781]; KLHL12 (IntAct/BioGRID) [PMID 27716508, 30190310, 31560077, 32814905, 35120648, 35869491]; KLHL13 (IntAct/BioGRID) [PMID 30190310, 33961781]; KLHL14 (IntAct/BioGRID) [PMID 26186194, 28514442, 33961781]; KLHL17 (IntAct/BioGRID) [PMID 30190310, 33961781]; KLHL2 (IntAct/BioGRID) [PMID 28514442, 30190310, 33961781]; KLHL20 (IntAct/BioGRID) [PMID 26186194, 28514442, 30190310, 33961781]; KLHL21 (IntAct) [PMID 30190310]; KLHL23 (IntAct) [PMID 30190310]; KLHL24 (IntAct) [PMID 30190310]; KLHL25 (IntAct) [PMID 30190310]; KLHL26 (IntAct) [PMID 30190310]; KLHL28 (IntAct/BioGRID) [PMID 28514442, 33961781]; KLHL3 (BioGRID) [PMID 33961781]; KLHL7 (IntAct/BioGRID) [PMID 30190310, 31560077]; KLHL9 (IntAct/BioGRID) [PMID 30190310, 33961781]; MAP3K7 (BioGRID) [PMID 27234298]; MED14 (BioGRID) [PMID 31560077].
FBXL17 interacts with METAP2 (BioGRID) [PMID 31560077]; MICAL1 (BioGRID) [PMID 33961781]; NOTCH2 (BioGRID) [PMID 27234298]; OLR1 (BioGRID) [PMID 31560077]; PATZ1 (IntAct) [PMID 30190310]; PCCB (BioGRID) [PMID 31560077]; PEF1 (BioGRID) [PMID 27716508]; PHF7 (BioGRID) [PMID 31560077]; PJA2 (BioGRID) [PMID 27234298]; PNLIP (IntAct) [PMID 30190310]; PPM1G (BioGRID) [PMID 27234298]; PPP3CB (BioGRID) [PMID 31560077]; PRMT1 (BioGRID) [PMID 28883095]; PSME4 (BioGRID) [PMID 31560077]; PXYLP1 (BioGRID) [PMID 31560077]; RBX1 (BioGRID) [PMID 31560077, 33504946]; RLF (BioGRID) [PMID 31560077]; SCG5 (BioGRID) [PMID 31560077]; SCPEP1 (BioGRID) [PMID 31560077]; SKP1 (IntAct/BioGRID) [PMID 24035498, 27234298, 27705803, 30190310, 31257023, 31560077 and 1 more]; SLC31A1 (BioGRID) [PMID 33961781]; SPAST (BioGRID) [PMID 35869491]; SRBD1 (BioGRID) [PMID 31560077]; SRC (BioGRID) [PMID 33961781]; STK31 (BioGRID) [PMID 27234298].
FBXL17 interacts with SUFU (BioGRID) [PMID 24035498, 27234298, 31560077]; SUGT1 (IntAct/BioGRID) [PMID 30190310, 33961781]; TASP1 (BioGRID) [PMID 31560077]; TGFBI (BioGRID) [PMID 31560077]; TMEM126A (BioGRID) [PMID 31560077]; TMOD1 (BioGRID) [PMID 31560077]; TPP2 (BioGRID) [PMID 31560077]; UAP1 (BioGRID) [PMID 31560077]; UFC1 (BioGRID) [PMID 31560077]; USP25 (BioGRID) [PMID 31560077]; VIRMA (BioGRID) [PMID 29507755]; ZBTB10 (IntAct/BioGRID) [PMID 24035498, 27234298, 30190310]; ZBTB18 (IntAct/BioGRID) [PMID 24035498, 30190310, 33961781]; ZBTB21 (IntAct) [PMID 30190310]; ZBTB3 (BioGRID) [PMID 33961781]; ZBTB33 (IntAct/BioGRID) [PMID 27234298, 30190310]; ZBTB42 (IntAct/BioGRID) [PMID 28514442, 33961781]; ZBTB46 (IntAct/BioGRID) [PMID 26186194, 28514442, 33961781]; ZBTB49 (IntAct) [PMID 30190310]; ZBTB5 (IntAct) [PMID 30190310]; ZMYM2 (BioGRID) [PMID 31560077]; ZNF350 (BioGRID) [PMID 31560077].
FBXL17 is in a complex with CUL1 (IntAct) [PMID 11961546, 14681455, 15520277, 30190310, 33234069, 34445249]; RBX1 (IntAct) [PMID 11961546, 14681455, 15520277, 30190310, 33234069, 34445249]; SKP1 (IntAct) [PMID 11961546, 14681455, 15520277, 30190310, 33234069, 34445249].